Organism: Drosophila melanogaster
Source: FlyBase gene groups

Members (2):
- Nxt1 (NTF2-related export protein 1)
- sbr (small bristles)

Gene group: Nxf1-nxt1 mrna nuclear export factor complex (NXF)
Identifier: FBgg0001972
